Leu-Enkephalin
Homo sapiens, Probes & Drugs

Targets (9):
- KMT2A (lysine methyltransferase 2A): biochemical pActivity 5.45
- MEN1 (menin 1): biochemical pActivity 5.45
- OPRD1 (opioid receptor delta 1): biochemical pActivity 8.41; cellular pActivity 8.53
- OPRD1A: cellular pActivity 7.14
- OPRD1B: cellular pActivity 6.76
- OPRK1 (opioid receptor kappa 1): biochemical pActivity 7.6
- OPRM1 (opioid receptor mu 1): biochemical pActivity 8.03; cellular pActivity 6.75
- PDYN (prodynorphin): biochemical pActivity 8.15
- THRB (thyroid hormone receptor beta): biochemical pActivity 4.2
